DDF1 binding targets
Arabidopsis thaliana, Plant Cistrome DAP-seq (O'Malley et al. 2016)

Family: AP2EREBP
Product: Integrase-type DNA-binding superfamily protein
GEO sample: GSM1925068
Assay: DAP-seq on PCR-amplified, unmethylated leaf genomic DNA
Peaks: 281
Target rule: peak summit from 1,000 bp upstream to 200 bp downstream of the gene start

Genes with a peak near their start (86):
AT5G38720, AT3G32200, AT2G01008, NF-YC1, LTI30, AT5G17470, MAPKKK18, AT5G55893, HVA22D, AP4.3A, AT5G06750, ARP2, ATPUP13, PPa6, AT5G06755, GLR2.3, AT3G02290, AT3G09980, AT3G17152, AT5G58640, AT1G80130, AT1G54670, EHB1, ORC6, AT2G41130,
NAC004, AT2G01023, AT2G06420, AT2G01021, AT1G19025, BETA-VPE, AT1G10865, AT1G22670, AT3G26782, PLP3a, AT1G15590, AT1G34047, AT5G17500, AT3G24080, AT2G07687, AT3G18870, AT3G25580, AT5G01170, AT5G61495, MPK11, AT3G41761, AT3G62200, RKP, AT3G19500, AT1G27710,
AT2G23120, NG1, RGL3, AT1G36150, AT5G08440, AT2G02148, ALMT9, AT5G19370, PK1B, CYP71B34, AT4G18680, IAA5, AT4G13955, MEE38, AT3G18880, AT2G41120, OBP1, AT1G36030, AT4G15096, AT2G01020, AT4G36010, AT2G23118, AT4G33060, emb1692, HVA22E,
AT5G61510, AT5G41265, AT1G07128, AT5G06130, TRM31, LARP6a, AT3G44840, RALFL31, ACBP4, AT3G22470, AT5G38730
